Organism: Homo sapiens
Source: ChEA3 tissue library, skin
Content: genes co-expressed with the factor in samples of this tissue

Co-expressed genes (300):
SPATA6L TOGARAM2 EYS TPH2 CFAP69 PCDHA4 CCDC30 RPS6KA5 TCAF2 MCF2L2 RPAP2 CCDC122 EFHC1 EFCAB6 KCNV1 NOPCHAP1 LDHAL6CP ODF2L INTU NXNL2 DDHD1 ATP9B LINC02898 ASB3 ZNF471
FRK TMC2 SLFN12L FAM228B ZNF37A GALR1 MIPOL1 TCTN1 WDPCP TRAPPC3L ATP10B ADAM32 KLRD1 HTRA4 PUS7L CCDC144A ZNF37BP FSIP2 KPNA5 MYLK3 CFAP54 ZDHHC15 KIR3DX1 HTN1 XRCC2
ORC4 FAM221A ARHGAP15 CLN5 FGF13 SLC60A2 HELB VPS13B CYSLTR1 ZNF891 RP11-455G16.1 SULT1B1 ADAMTSL3 KYNU TECRL MGAT4C RP11-307A17.2 ASTN2 CYP46A1 SFT2D2 TMEM212 RP11-749H20.3 EFCAB3 CCDC169 DELEC1
STARD8 OLA1P3 ANKRD36BP2 ADH4 OPHN1 AP002962.1 TMEM182 FAM241A CTD-2554C21.2 POTEC ZSCAN30 ASB4 TFPI KIAA1328 FTO RP11-153M7.3 ZNF506 SLC35E3 FBXO15 GLIPR1L2 RP5-1000K24.2 L2HGDH ZFP14 SZT2 RNF125
GPR137C NEDD4 CA5A LHFPL5 TBC1D8B AGO3 SSTR2 SHPRH PGM5P2 PARP15 UNC13C SCART1 SAG ZNF280D ZNF431 C4BPB C4orf36 FCRL5 ACSM2B OR11A1 ACSM2A EFCAB12 ABCC9 CFLAR ZNF26
CSMD3 BLOC1S6 HLA-DQA1 TBC1D32 CEP43 MAB21L3 PPIP5K2 COL28A1 ACBD7 ALPK1 XAF1 NME7 CTCFL DMAC2L REL KCNE4 ZNF480 CFAP92 CCDC144BP ZNF774 MTRFR GRAMD4P3 RGR TEX9 KIF6
YAF2 TPRXL REXO1L1P CHRNA7 SERPINA10 EPB41L4A RABGAP1L PDE6A ZNF382 FAM227A ATF7IP2 PPP5D1P ZC3H11D RP1-274L7.4 THUMPD1 SPINK9 LCLAT1 RPS4XP5 ZBTB25 GBP4 LRRC57 CNKSR3 NPAP1 SCD5 SHISA9
ZNF793 SCAND2P ZBTB8B SCAI MBD5 EPPIN ZNF383 DLEU1 C5AR2 MDM4 HTN3 N4BP2L2 POLR1HASP ZNF829 MPV17L C12orf76 SLC25A16 AP4S1 CNOT2 TMEM106B ZNF736 SPTLC3 SLC14A2 CDKL5 PKD1L2
TPTEP1 NIBAN3 ZNF556 LRIG2 SOD2 RP11-169L17.3 CAPS ZNF154 IQCF3 MORN3 ZNF844 FCAR RP11-526A4.1 KMO CHST12 SLC35A3 PACRGL CCDC90B NPFFR1 ZNF713 KANSL1L SMAD2 RGSL1 PSMG4 FRRS1L
INO80C KLHL33 ABO FER FAM47E UGT8 CHMP1B2P TRIM22 ZMAT1 POC1B WFDC11 OR4A14P GSG1 RIMS2 TEX35 ARID1B XKR9 CRYBB2P1 EXOSC6 TTC6 SKINT1L CDC20B BCO2 AC008565.1 ZNG1F
FBXO24 RP11-286N22.8 RP11-44F14.1 FAM74A4 BAZ2B ZNF519 MORC4 F2RL3 ZNF675 FYB2 C2orf81 ZKSCAN3 ZNF665 PLEKHD1 NEK5 HLA-L CHST6 GABPB2 ATAD2B NUGGC SPP2 TMEM45A SLC38A6 CC2D2B C2orf92
KCNB1 INO80D TSLIG3C RP11-484L7.2 GEMIN6 MPLKIP USP8 ZDHHC21 IGSF6 ELMO1 SPN SRD5A1 ART4 RP11-289A15.1 ZNF101 ZC3H6 RP11-504P24.3 ZNF442 SFXN2 KLHL6 CYP3A5 B3GAT1 KLB C8orf34 ZNG1A

Transcription factor: POU5F2 (POU domain class 5, transcription factor 2)
